Organism: Homo sapiens
Source: ChEA3 tissue library, all tissues
Content: genes co-expressed with the factor in samples of this tissue

Co-expressed genes (300):
RNPEPL1, RAB29, PARP15, BFSP1, KIR2DL1, UBA52P6, MRPL23, TBX21, AC010731.6, CTD-2375G15.1, MOK, UMPS, CCDC159, RPL27AP, ERMARD, COX6B2, ACTG1P9, GRM1, AC090498.1, RP11-583F2.1, RASL10B, GNRHR2, RPL24P8, GUCY2D, HCG4B,
RPL5P22, RPL7AP31, METTL2B, CTD-2207O23.10, CD200R1L, ZNF669, MYL6BP1, IGHMBP2, B3GAT3, AC025335.1, IZUMO2, RP11-58A11.2, CTC-498M16.3, FBXO44, PCGF1, CTD-2561J22.3, SNTG2, SLC35E1P1, CRIPTOP7, PGM5P2, TSSK1A, ARHGAP22, RPL23AP37, SNRPCP4, ZNF90,
EIF5AP2, PKD1L2, GSTT4, UPB1, ABCA9, MSANTD1, RP11-644F5.10, MANSC4, MSH5, RPP14, ABHD1, CEP76, ZNF774, LSM8, AP4S1, AP1S3, ZNF626, OPHN1, AC006386.1, AC012005.1, KRT26, OR1AB1P, CTD-2207O23.12, RBM17P4, MEIOSIN,
IFNG, BCL2L14, COLQ, SPNS1, FAM227A, METTL21A, TMEM192, RP4-583P15.15, TRIM73, KMT5C, GIMAP7, XKR9, SPAAR, OLA1P2, RP11-270M14.1, TTC16, MDGA2, RP11-325P15.1, SLC35E3, YBX1P6, AL353898.1, LRRC36, SFXN2, MRI1, KCTD19,
C2orf81, ZDHHC24, MAGOH, PSMD10P2, LRMDA, NSFP1, RP11-339B9.1, ZNF382, ORAI2, CTD-2521M24.4, ZNF70, RP11-1348G14.1, FAM221A, RP11-169L17.3, TBX6, TCTN1, ZNF793, PNLIPP1, CDK10, RP11-153I24.5, SUSD3, TMEM138, AC074019.2, MTFMT, IQANK1,
ZNF713, PRDM16, PDE4C, CCDC57, ZBTB8A, CCDC200, AL354828.2, TCF23, MORN3, AL353662.1, RP5-1000K24.2, DENND6B, SPIRE2, ANAPC16, AL132640.1, CEACAM22P, SMARCAL1, RPL13AP7, GTF2IP7, H1-2, COQ8B, GUSBP2, ZNF850, SCAI, CFAP74,
RRP8, ENDOV, FOXD4L1, SWSAP1, MOSPD3, ITGAL, MAPK7, AC009060.2, ZBTB25, AIPL1, CCDC142, NES, EXOSC1, CACFD1, LAT, RP11-149F8.3, TOGARAM2, LY6G5B, CTC-543D15.1, SHE, SH2D3C, HNRNPDP1, AC005176.2, TMPRSS3, KIAA2012,
RPS6P20, NUBP2, TRMT2B, RP11-177A2.5, FDX1P1, ZNF254, C5AR2, TMEM213, PPP4R3C, LMF1, AC012454.4, HEATR6, AC073065.3, ZGPAT, XTBD1, CCDC92, ZNF283, HMGB1P8, RPLP0P2, C2orf92, PIGQ, LHX1, TMEM134, PRKX, WDR90,
C19orf47, MPV17, RP11-731J8.1, ZNF90P3, PMPCA, AC063976.7, TMEM105, DOCK8-AS1, PMCH, DIABLO, AC156455.2, HELT, DCDC1, TSSC2, PTGR2, DAP3P1, VENTXP4, AP006285.1, AP006285.2, LRRC49, LBHD1, LETM2, CCDC38, RP11-307A17.2, TRIM41,
RP11-611O2.2, CTD-2547L16.3, MLXIP, CTC-281F24.3, PCDHB2, SLC22A13, BARX2, RP11-286N22.8, TSSC4, ZNRF2P1, ANKK1, MAGED1, QPCTL, XRCC3, ZNF716, RHPN1, HINFP, SPRED3, IDO2, ABHD14A, NFKBIL1, ZNF785, PCDHA4, POMT2, SEPTIN7P2,
ZNF322P1, ARFGAP2, RP11-613M10.8, LPO, AL645728.1, PSMG4, F2RL3, MYCT1, RP11-834C11.12, ZNF688, COQ4, SPRYD4, BNIP3P28, NOS3, TSLIG3C, KRT42P, STAC2, HERC2P5, PMS2P5, CTD-2206N4.4, BRD3OS, C16orf95, PES1P1, PHLDB3, C20orf96,
CAPS2, DAGLB, AC004953.1, MTND4P30, TSPAN31, TFAP4, RABL2A, ATF6B, ZNF184, GABPB2, ZNF684, RPL32P3, CTD-2245F17.3, RP11-153M7.3, MKRN9P, SLC66A2, EBF4, PIGM, AC000367.1, RILPL1, KCNG4, LBX2, LINC00674, ZNHIT2, PCDHGA5

Transcription factor: ZNF497 (zinc finger protein 497)
